Organism: Rattus norvegicus
Source: Rat Genome Database disease ontology annotations
Evidence codes: ISO sequence orthology

Genes annotated directly (1):
- Lrif1 (ligand dependent nuclear receptor interacting factor 1): ISO from ClinVar; ISO from OMIM

Disease: facioscapulohumeral muscular dystrophy 3
A facioscapulohumeral muscular dystrophy characterized by adult onset of proximal muscle weakness affecting the face, neck, scapular muscles, and upper and lower limbs that has material basis in the combination of a homozygous mutation in the LRIF1 gene on chromosome 1p13 and presence of a haplotype on chromosome 4 that is permissive for DUX4 expression.
Identifier: DOID:0060917
Synonyms: facioscapulohumeral muscular dystrophy 3, digenic; facioscapulohumeral muscular dystrophy type 3; FSHD3
Parent terms: is a digenic disease; is a facioscapulohumeral muscular dystrophy
